Organism: Homo sapiens
Source: Alliance of Genome Resources disease annotations
Evidence codes: IAGP association of genotype and phenotype; IEA electronic annotation

Associated genes (1):
- DNAH11 (dynein axonemal heavy chain 11): implicated, IAGP | implicated via orthology, IEA based on Dnah11 (Mmu)

Disease: primary ciliary dyskinesia 7
A primary ciliary dyskinesia that is characterized by autosomal recessive inheritance with chronic respiratory infections, chronic sinusitis, recurrent bronchitis, and pneumonia beginning in infancy or early childhood and has material basis in mutation in the DNAH11 gene on chromosome 7p21.
Identifier: DOID:0110605
Synonyms: CILD7; DNAH11-RELATED CONDITION; primary ciliary dyskinesia 7 with or without situs inversus
Parent terms: is a primary ciliary dyskinesia
